Organism: Homo sapiens
Source: MSigDB 2026.2.Hs, Human Phenotype Ontology

Members (38):
BCS1L COX10 COX15 COX6B1 FASTKD2 FDX2 MT-ATP6 MT-CO1 MT-CO2 MT-CO3 MT-CYB MT-ND1 MT-ND2 MT-ND4 MT-ND4L MT-ND5 MT-ND6 MT-TC MT-TF MT-TH MT-TI MT-TK MT-TL1 MT-TL2 MT-TN
MT-TP MT-TQ MT-TS1 MT-TS2 MT-TT MT-TV MT-TW NDUFS4 SCO1 SCO2 SURF1 TACO1 TRMU

Gene set: HP_MITOCHONDRIAL_INHERITANCE
Mitochondrial inheritance. A mode of inheritance that is observed for traits related to a gene encoded on the mitochondrial genome. Because the mitochondrial genome is essentially always maternally inherited, a mitochondrial condition can only be transmitted by females, although the condition can affect both sexes. The proportion of mutant mitochondria can vary (heteroplasmy). [https://orcid.org/0000-0002-0736-9199]
Exact source: HP:0001427
